# embryonic/larval ganglionic tracheal branch

Organism: Drosophila melanogaster
Source: Alliance of Genome Resources curated wild-type expression

Embryonic/larval trachea that branches from the lateral trunk and which tracheates the ventral nerve cord. The three most anterior ganglionic branches (GB0-GB2) anastomose mid-ventrally with the branch from the opposite hemisphere, forming a ventral anastomose. In the larva, the last two pairs of ventral ganglionic branches terminate without tracheating the posterior ventral nerve cord.

Genes expressed here (7):
- aft (adrift): (embryonic stage 15, RNA in situ) PMID:10068643; (embryonic stage 16, RNA in situ) PMID:10068643; 5 more
- dnd (dead end): (embryonic stage 17, immunohistochemistry) PMID:17919535; (embryonic stage 15, immunohistochemistry) PMID:17919535; 2 more
- Mipp1 (Multiple inositol polyphosphate phosphatase 1): (embryonic stage 14, RNA in situ) PMID:26628373; (embryonic stage 13, RNA in situ) PMID:26628373; 4 more
- stan (starry night): (embryonic stage 15, immunohistochemistry) PMID:19146847; (embryonic stage 14, immunohistochemistry) PMID:19146847; 1 more
- unpg (unplugged): (embryonic stage 14, RNA in situ) PMID:8582298; (embryonic stage 14, immunohistochemistry) PMID:8582298
- vri (vrille): (embryonic stage 14, immunohistochemistry) PMID:20507356; (embryonic stage 13, immunohistochemistry) PMID:20507356; 2 more
- wdp (windpipe): (embryonic stage 15, RNA in situ) PMID:11804792

Identifier: FBbt:00000325
Synonyms: i branch; larval ganglionic branch; larval ganglionic trachea; larval ventral ganglionic branch
Parent terms: is a embryonic/larval tracheal section; is a primary tracheal branch
